Disease: Spondyloepimetaphyseal Dysplasia, Borochowitz-Cormier-Daire Type
Species: Rattus norvegicus
Database: Rat Genome Database disease ontology annotations
Identifier: DOID:9007064
Synonyms: SEMDBCD; SEMD, MATN3-related; spondyloepimetaphyseal dysplasia, MATN3-related; spondyloepimetaphyseal dysplasia, matrilin-3 related; SPONDYLOEPIMETAPHYSEAL DYSPLASIA, MATRILIN-3 TYPE
Parent terms: is a spondyloepimetaphyseal dysplasia
Evidence codes: ISO sequence orthology

Genes annotated directly (1):
- Matn3 (matrilin 3): ISO from CTD; ISO from OMIM; ISO from ClinVar PMID:11479597
